Organism: Homo sapiens
Source: Harmonizome dataset Pathway Commons Protein-Protein Interactions
Set type: interacting protein
Association: protein-protein associations from low-throughput or high-throughput protein-protein interaction data
Measurement: association by data aggregation

Genes (35):
ARNT2, ATXN1L, CDH9, CNTNAP2, DGCR6, ESR2, GABRB3, GLO1, HLA-A, HNRNPD, HSPA2, IKBKB, INPP1, KDM5B, KRTAP4-12, MTMR10, MVP, MYBPC1, NLGN3, PAX1, PAX3, PCDH9, PRKAB2, PRKN, RELA,
RND2, RNF10, SAMM50, SELENOP, TBX6, TDO2, TULP2, UBE3A, VEZF1, VIP

Gene list: MEOX2
mesenchyme homeobox 2. This gene encodes a member of a subfamily of non-clustered, diverged, antennapedia-like homeobox-containing genes. The encoded protein may play a role in the regulation of vertebrate limb myogenesis. Mutations in the related mouse protein may be associated with craniofacial and/or skeletal abnormalities, in addition to neurovascular dysfunction observed in Alzheimer's disease. [provided by RefSeq, Jul 2008] (NCBI Entrez Gene Database, 4223)
Link: http://www.ncbi.nlm.nih.gov/gene/4223
